# Buthionine Sulfoximine

Organism: Homo sapiens
Source: Probes & Drugs

Targets (4):
- CYP3A4 (cytochrome P450 family 3 subfamily A member 4): biochemical pActivity 4.7
- KDM4E (lysine demethylase 4E): biochemical pActivity 4.6
- GCLC (glutamate-cysteine ligase catalytic subunit): biochemical pActivity 4.31
- LMNA (lamin A/C): biochemical pActivity 4.75
